Organism: Homo sapiens
Source: ChIP-Atlas target genes
Method: ChIP-seq peaks within 1 kb of the transcription start site, averaged over public experiments; at most 1,000 genes are listed

Genes ranked by mean peak score (1000):
ZNF595 OPLAH NDUFAB1 ZSCAN31 MTRNR2L8 MTRNR2L2 SPATC1 HSPE1-MOB4 HSPE1 HSPD1 RGPD2 RGPD1 ATP5F1E HSPA1B UBE3C IGFBP7 H6PD NAGLU PNISR ANXA11 TSLIG1 RBBP4 GBA1 HSPA1L HSPA1A
LZTR1 CLPX TREM2 PRL PPCDC MAP1LC3B2 WDR74 DHX40 CARD8 COX7A2 IFI16 PDE1A NQO2 NPAS4 HSPH1 STRIP1 ZNF33A TSPAN14 SEC24C TCP1 MRPL18 ATP13A4 CD38 STX11 MAT2B
CCL22 UTP3 SMAD1 HIKESHI UBE2R2 CCDC59 CCRL2 RBBP5 HSP90AA1 P4HB MEF2C STARD4 CCDC174 SOCS2 PAFAH2 POLDIP3 PRDX6 PACSIN2 ARHGAP25 ZNF821 C3orf86P NDUFS7 PPIL2 CASP7 NR3C1
DYNC1I1 CCDC124 PTK2 USPL1 HMGB1 STK40 CHMP4B YME1L1 CEP135 SMG6 FBP1 PAXBP1 POLR2J3 HTR5A EXO1 LEPROTL1 FAM13A SIRT4 NR0B2 TMEM267 PHF12 SF3A3 LAIR1 PLAGL1 RPS7
ASXL2 CNKSR3 WSB1 HSP90AB1 UTP11 LST1 SDHAF1 ZAP70 CREBZF NUP214 NUF2 TOP3B TCERG1 RFX1 CWC25 VPS29 RAD9B KLHL6 BMS1 SUGCT MPLKIP GMFG TTC1 MTRNR2L10 CHCHD7
MTRNR2L9 MAP7 INTS12 GSTCD TTI2 GTF3C3 FRA10AC1 TMEM9 NME1-NME2 NME1 XPNPEP3 ST13 VTN TMEM242 STIP1 OR11L1 CTNNA2 GNGT2 ABI3 GSTO1 SKIC2 NELFE CCDC117 E2F6 DUSP3
CFAP97D1 SEC14L1 CBFA2T3 GM2A IL1RN EPB41L2 FBXL3 TBC1D19 TOR1AIP1 COXFA4 PLEK DYNLT4 BTBD19 ERAP1 MRPL40 HIRA IL18RAP CCL24 MS4A7 PEX3 ADAT2 PWWP3A SMG8 H4C3 TRUB2
COQ4 DSTYK NBEAL2 DMAP1 ACBD4 PPFIA4 COMMD1 CCT4 GPR141 LUZP1 ARAP1 TNFSF13B PTX3 STAT5A TRA2B IL21R MPND DNAJC11 LTB4R HAVCR2 WASHC2C SELENOH SV2B TRIP4 TMED10
KLHL20 EIF2D ITGA2B RIN3 CYB561 FURIN MOB4 NOP58 CTNNA1 MTPAP SYF2 SSBP1 DUSP13B COX16 ACBD5 SRP72 CYRIB H4C12 CCM2 MITD1 ZNF827 VPS35L CFLAR LAX1 BCL2L13
USP36 GOT1 DNAJB6 PRAME TYW2 TACO1 BANP LSM10 NOP16 HIGD2A SLC33A2 NOSIP C4orf51 NCOA7 CDK13 ARID4A SFT2D2 AMACR H4C11 CDK5RAP1 KBTBD2 H4C15 H4C14 OSTF1 NMRK1
TBL1X ZNF438 SNRPE LPXN ZCCHC7 CHORDC1 AASDH DUS1L HNRNPH1 CCDC137 RAPGEF2 DYNC2I2 STX18 FASTKD1 BORCS7 ERLIN2 MED23 GOLGB1 CCNH TMC8 RNF220 UFD1 CDC45 TRIB1 DYNLT5
IFT56 STX16 WBP1L PLSCR1 CLASP2 GARS1 RRP1B HSF2BP TMEM144 SUMO3 PDE4A NR1H3 ACP2 MMRN1 C1orf174 STAT3 TMEM101 RPS6KA1 WDR11 MESD HSPB1 ZNF408 GSN ARHGAP1 TACC1
SMG5 MYO1G IL19 NDUFS3 KBTBD4 DENND4B CXXC1 ZNF672 GTF2H2C TPR ODR4 ZNF219 TMEM253 STAP1 FEM1A DPP9 RPL37 C19orf53 DCP1A TRMT2A RANBP1 GTF2H2 EIF1AD BANF1 FCHSD2
SLC51B TMEM100 PRPSAP1 ATP5MJ MGST2 PPWD1 CENPK LRRC61 KMT2D CMTM3 SEPTIN9 RTTN IFNGR2 AP3S2 TFPT PRPF31 NUP54 ZNF230 UNK NUDT13 MTF2 ZBTB45 LILRA2 MRPL1 AGPS
VDAC2 SCNM1 LYSMD1 TNRC6B PLA2R1 TRNAU1AP SPG11 KPNB1 ANXA2R ANKHD1-EIF4EBP3 ANKHD1 TEFM RANGAP1 FDX1 TBX6 CCL4L2 CCL4 PLEKHF2 DNAJB2 PDE12 GTF2H2C_2 SPTSSA NIBAN3 SAMD9L RANBP2
ZFYVE1 TRMO TES MAPK1 TBL3 HHEX GTF2H4 DOLPP1 SUMO2 RPS3A ZBTB4 POLR2A DOK2 RBSN PRKCSH ODAD3 SCAMP4 ADAT3 MTR TSEN15 SLC24A1 INTS14 TMEM71 UHMK1 VIPR2
KATNBL1 TATDN3 SMARCD2 NSL1 LAMP1 CACYBP IFRD1 ETV6 DGCR8 RNF130 TRAF3IP3 ARID5A ST7 EIF3F TYROBP NAV3 COPS4 LRRC59 TANK SOD2 MOB1B NBPF1 U2SURP TSFM SAR1B
ITGAM DHRS7B FOXP1 CCNG2 LRIF1 SUPV3L1 MLKL ELOA CCNC RTL10 GNB1L ALOX5AP ICAM4 PRDM10 CCSER2 GPATCH8 TTC6 MTMR9 FOXA1 CNOT1 NUDT9 CD93 LAPTM5 KRR1 MILR1
SUPT7L SLC4A1AP ABCG1 TMPO ZNF473 VRK3 POLG2 CCDC149 SLC5A3 PSMA1 MRPS6 HMBS RPL31 NUP107 H4C8 SLC35E2A RAMP2 PHACTR4 DNAJA1 APTX ARHGAP30 NR2C2 PON3 PPP1R16B MRPS18C
HELQ DHRS3 TAMM41 ATG101 SFMBT2 NFYC LSM5 TRMT61B PMVK MRPL39 RAB11FIP1 LUC7L2 QPRT H4C9 NADK RHOB PHF19 MRTFA KDM1A GORASP2 CRISPLD1 ZMPSTE24 PI16 NIPBL ITGA4
AURKAIP1 MDM4 RRN3 CLDN12 SLC33A1 AIM2 ZBED3 WDR70 UBE2D3 KIF15 KIAA1143 TRPC4AP PIGZ NUP155 POLR3B CFAP418 RPTOR DYSF FMC1-LUC7L2 FMC1 WDR36 KHSRP SPATC1L RASSF5 CLK1
WTAP CALR3 C19orf44 IRAG2 GIMAP8 GABPB2 RPS27 TMEM259 CSRNP1 TPM3 TTC33 PPIP5K2 GIN1 PUM1 BOD1 PGP NELFA BPI BID XKR7 IL7R PPFIBP2 AWAT1 NLRP3 DNAJC1
CYB5R4 HSPA4 CCAR2 GAPDH ENGASE PCBP1 NDUFAF5 ESF1 ADPGK MRPL53 ATP5MC2 TNFRSF14 MAN2C1 LEMD2 TMEM41A RBL1 NREP CHCHD2 CSTF2T VIPAS39 RFFL NFKBID HCST FANCD2 AHSA1
AAR2 AKR1A1 PRKAA1 LARP4 KAT6A ITGB1 GALK2 SP1 POMZP3 MRPS15 STAM2 KEAP1 BABAM1 ROS1 PRADC1 CCT7 SNAI1 NCF2 SNAP29 PI4KA COPS2 SLC67A1 PIGL DPY19L4 ABCA3
CDK11A SEC13 SAMD3 SEMA5B CACUL1 LYL1 PDGFRA KIF2A INTS5 ANKRD17 ADPRS TOR1A PRKCE GALNT3 FBXL19 ADNP DHX8 ZC3H11A HSPA8 ARMH3 FAM228B ELMO1 RAPGEF1 ZNF165 ULK4
DAP XTBD1 VPS54 NADK2 LY9 ALDH3A2 ZBTB35 SNRNP35 NAPEPLD MNAT1 CXCR3 DCAF10 MORF4L2 THAP7 SCYL3 FAM227B DTWD1 POLG CTNNB1 SSNA1 ANAPC2 INO80B TSN STOM SRSF6
KDM3A DNAJB12 RGS18 MRO OCIAD1 TRIAP1 HNRNPA2B1 CBX3 ZKSCAN4 STING1 MKRN2 SNRPB2 NUDC ACBD6 NBN NOS3 FLI1 UQCC6 PHF20L1 ITGAL CELF1 CACNA2D4 ECI1 RUNDC1 PTGES3L-AARSD1
PTGES3L MTRNR2L6 GAGE2C GAGE2B GAGE2A ANP32E RAB27B ATP5MF-PTCD1 ATP5MF ATL3 PRKACB FGGY UBE2B CDKL3 NOC4L HSPA6 DDX51 P2RX1 CKS2 SIGLEC6 ATF2 RBKS CYP4V2 BABAM2 ZNF579
ZNF785 LSG1 ARK2N TMEM167B P2RX6 MRPL44 TTC39A HSPA9 TRUB1 MMACHC IPO4 CCDC163 PPP5D1P MPO GTF2B CALM3 BEST1 KLHL12 RPS26 PPP6R1 PPEF2 CRCP CCR6 THOC1 TBKBP1
MRPS23 CSDE1 CASC3 TM7SF3 PTPN22 HMX3 CD86 ZNF721 PIGG MTIF2 JRK DNAJB1 CRKL SYK DCT FBXO4 C3orf80 ZNF280D PCID2 EMSY CUL4A AGMAT INTS4 ZNFX1 ZNF37A
PRORP PPP2R3C BNIP1 MED15 SLC44A1 RPS13 DCAF6 CPQ SLC35B1 RAB18 PDSS2 CCL26 PRDX1 HEMK2 USP30 SAR1A NECAP2 ATP5MC3 DRG2 EVL CDK5RAP2 RMDN2 SMN2 SMN1 GLS
COMMD2 DLGAP4 CCNT1 HIC2 TBC1D14 MAF1 DYNC1I2 CUL5 PRRG2 AFG1L ZMAT1 TYW3 CRYZ MRPL24 VTA1 NMBR TMED1 RIMBP3C RIMBP3B CALM2 BAG6 AHCYL2 JOSD2 ZBTB20 SPN
PSMD9 LGALS9C HPD RPL27 NMNAT1 LZIC FYB1 DUSP6 ZCCHC4 SREK1IP1 SNX12 IDH1 CWC27 APOBEC3H ZNF391 SNAP47 JMJD4 GTPBP10 CALCOCO1 WASHC2A CEP85L ACACB TMA16 CDK12 SLC27A3
PDC USP31 KLHL27 IFTAP FBXO11 VPS33A S100A2 MAZ WDR24 SQSTM1 NBPF19 DDX1 RSU1 AP1G1 POLR3A POGZ MRTO4 EMC1 CLPB TSNAXIP1 RHOT2 RANBP10 ZC3H6 PSMD14 PRSS35
TM9SF4 SPAAR PPIG OR8G2P DNAJA2 ANAPC5 PYGB CPSF1 TMEM222 IDH2 GRM2 MBNL1 JUND CNPY3 ZNF74 PELI3 IDNK WASHC5 NSMCE2 IQSEC3 GABPA COX18 ATP5PF OR2H1 ARHGAP4
UCKL1 MGAT1 CRTAM ZCWPW1 SNIP1 SLC25A51 MEPCE MED27 GLIPR1 DNM2 C18orf21 ATAD1 NCF4 ITGB3BP EFCAB7 AP2B1 SEC22B SCRIB RRP15 UCP2 NQO1 MDM2 POMK YEATS4 LTA4H
UBQLN1 DNAJC25-GNG10 DNAJC25 FCGR1A ALG10B SLC25A6 PNRC2 MRPL21 MAD2L1BP IGHMBP2 RBM28 TREML1 TGDS SIPA1 NOL8 H4C4 CENPP CALM1 ZC3HC1 TXLNA SRRT SF3B6 MSL2 DHRS9 MRPS31
RGL2 NGLY1 GYPB UBE2L3 RGS14 MAPKAPK5 HACD2 ENO3 IPO13 CCDC90B C8orf33 DUS4L-BCAP29 DUS4L COG5 ANKRD40 TSSC4 GTPBP2 ARPP19 NBPF14 EXOSC3 CCT5 ATPSCKMT ASNSD1 ASDURF ARL14EP
MLH1 EPM2AIP1 BRF2 PPARG IL16 TSPAN10 RWDD1 NPLOC4 BRIX1 SDSL OPA1 CLIC1 CEACAM21 SSBP2 PPIH FRG1 NFE2L2 GP1BB CSTF3 CRADD ZNF687 SRSF10 TSACC NDFIP2 CCT3
ZSCAN12 RNF149 KANSL3 VAV1 NUP205 MED18 EPRS1 BTRC ZNF484 HERPUD1 POLR2C ILF2 GFM1 G3BP1 HEATR1 KIAA1586 FBXO8 CEP44 MRPL12 ICE1 E2F2 WDPCP PPIL3 NIF3L1 NFE2L1

Factor: NR4A1 (nuclear receptor subfamily 4 group A member 1)
